Relations of Homo sapiens KMT2A in curated interaction databases, through Pathway Commons

KMT2A interacts with ABT1 (BioGRID) [PMID 33961781]; ADCY1 (BIND) [PMID 15960974]; AFDN (BioGRID) [PMID 16239140]; AFF1 (IntAct/BioGRID) [PMID 20153263, 21030982]; AFF4 (IntAct/BioGRID) [PMID 20153263, 22094252]; AGR2 (BioGRID) [PMID 30575818]; AK6 (HPRD) [PMID 10821850]; AKAP8 (IntAct/DIP) [PMID 23995757]; ANOS1 (BioGRID) [PMID 33961781]; APEX1 (BioGRID) [PMID 34079125]; AR (IntAct/DIP/BioGRID) [PMID 22722839, 33640491]; ARHGEF5 (BIND) [PMID 15960974]; ASB2 (BioGRID) [PMID 22174154]; ASB7 (IntAct/BioGRID) [PMID 28514442, 33961781]; ASF1A (BioGRID) [PMID 34079125]; ASH2L (IntAct/DIP/BioGRID/HPRD) [PMID 15199122, 15960975, 16892064, 19556245, 20064463, 20305087 and 17 more]; ASNS (BIND) [PMID 15960974]; ASXL1 (DIP) [PMID 22722839]; ASXL2 (BioGRID) [PMID 20581860, 23994619]; ATN1 (BioGRID) [PMID 24981860]; AVP (BioGRID) [PMID 14607844]; BMI1 (BioGRID/HPRD) [PMID 12829790]; BOD1L1 (BioGRID) [PMID 24981860]; BRD3 (BioGRID) [PMID 30554943]; BRD4 (BioGRID) [PMID 30554943, 32416067].
KMT2A interacts with BUB3 (BioGRID) [PMID 24981860]; CACNB3 (BIND) [PMID 15960974]; CAV1 (BIND) [PMID 15960974]; CAV2 (BIND) [PMID 15960974]; CBFB (BioGRID) [PMID 22012064]; CBX1 (IntAct/BioGRID) [PMID 26496610]; CBX3 (BioGRID) [PMID 34079125]; CBX4 (BioGRID) [PMID 12829790]; CBX8 (IntAct/BioGRID) [PMID 22094252]; CCND2 (BIND) [PMID 15960974]; CCNT1 (IntAct/BioGRID) [PMID 20153263, 20541477, 22094252]; CCT6A (IntAct/BioGRID) [PMID 30021884]; CDC27 (BioGRID) [PMID 32076268]; CDC73 (IntAct/BioGRID) [PMID 20541477]; CDCA3 (BIND) [PMID 15960974]; CDK14 (BIND) [PMID 15960974]; CDK4 (BIND) [PMID 15960974]; CDK9 (IntAct/BioGRID) [PMID 20153263, 20854876, 22094252]; CDKN1B (BIND) [PMID 15960974]; CENPA (BioGRID) [PMID 34079125]; CHD3 (BioGRID) [PMID 12453419]; CHD4 (BioGRID) [PMID 28977666, 32744500]; CIT (BioGRID) [PMID 31586073]; CKS1B (BioGRID) [PMID 28939057]; CKS2 (BioGRID) [PMID 28939057].
KMT2A interacts with CLDN12 (BIND) [PMID 15960974]; CLOCK (IntAct/DIP) [PMID 25751424]; CNOT4 (BIND) [PMID 15960974]; CNTNAP2 (BIND) [PMID 15960974]; CREBBP (BioGRID/HPRD) [PMID 11259575, 12205094, 16799563, 17707401]; CSNK2A1 (IntAct/BioGRID) [PMID 27705803, 33961781]; CSNK2A2 (IntAct/BioGRID) [PMID 23455922, 26186194, 27705803, 28514442, 32707033, 33961781]; CSNK2B (BioGRID) [PMID 33961781, 35271311]; CTBP1 (BioGRID) [PMID 12829790]; CTNNB1 (BioGRID) [PMID 16510874, 16510875]; CTR9 (IntAct/BioGRID) [PMID 20541477]; CXXC1 (BioGRID) [PMID 18082152, 24981860]; DCN (BIND) [PMID 15960974]; DDX11 (BIND) [PMID 15960974]; DOT1L (IntAct/BioGRID) [PMID 20153263, 20854876, 22094252, 35850772]; DPY30 (IntAct/DIP/BioGRID) [PMID 17500065, 19556245, 23995757, 24981860, 31485071, 31685992]; DYNLT1 (BioGRID) [PMID 26638075]; E2F2 (BioGRID) [PMID 16951254]; E2F4 (BioGRID) [PMID 16951254]; E2F6 (BioGRID) [PMID 16951254]; ELF1 (IntAct/BioGRID) [PMID 35140242]; ELF2 (IntAct/BioGRID) [PMID 35140242]; ELL (BioGRID) [PMID 20153263]; ELN (BIND) [PMID 15960974]; ELOB (BioGRID) [PMID 22174154].
KMT2A interacts with ELOC (BioGRID) [PMID 22174154]; EN1 (IntAct/BioGRID) [PMID 35140242]; ENO2 (BIND) [PMID 15960974]; EPAS1 (BIND) [PMID 15960974]; EPHB4 (IntAct/BioGRID) [PMID 35384245]; ERC1 (BIND) [PMID 15960974]; ERG (DIP) [PMID 22722839]; ERVW-1 (BIND) [PMID 15960974]; ESR1 (IntAct/BioGRID) [PMID 31527615]; ESR2 (BioGRID) [PMID 29509190]; EWSR1 (BioGRID) [PMID 24999758]; EZH2 (BioGRID) [PMID 27634302]; FASLG (HPRD) [PMID 12023017]; FBXW7 (BioGRID) [PMID 29346117, 33658012]; FEV (IntAct/BioGRID) [PMID 35140242]; FGFBP1 (BioGRID) [PMID 33961781]; FOXA1 (DIP) [PMID 22722839]; FZD1 (BIND) [PMID 15960974]; GALNT11 (BIND) [PMID 15960974]; GAPDH (BIND) [PMID 15960974]; GATA4 (BioGRID) [PMID 35182466]; GCC1 (BIND) [PMID 15960974]; GJB1 (BIND) [PMID 15960974]; GRWD1 (BioGRID) [PMID 34933446]; GSG1 (BIND) [PMID 15960974].
KMT2A interacts with H2AC4 (BioGRID) [PMID 27248496]; H2AC8 (BioGRID) [PMID 27248496]; H2BC10 (IntAct/BioGRID) [PMID 25281560, 34079125]; H2BC21 (BioGRID) [PMID 35271311]; H2BC3 (BioGRID) [PMID 27248496]; H2BC4 (IntAct/BioGRID) [PMID 25281560, 34079125]; H2BC6 (IntAct/BioGRID) [PMID 25281560, 34079125]; H2BC7 (IntAct/BioGRID) [PMID 25281560, 34079125]; H2BC8 (IntAct/BioGRID) [PMID 25281560, 34079125]; H3-3A (IntAct/BioGRID) [PMID 17166833, 19556245, 36089195]; H3-3B (IntAct/BioGRID) [PMID 17166833, 19556245, 36089195]; H3-4 (BioGRID) [PMID 21030982, 21124902, 21135039, 26324722, 28182322]; H3C1 (IntAct/BioGRID) [PMID 12453419, 16878130, 20452361, 20541251, 24235145, 24680668 and 5 more]; H3C10 (IntAct/BioGRID) [PMID 12453419, 16878130, 20452361, 20541251, 24235145, 24680668 and 5 more]; H3C11 (IntAct/BioGRID) [PMID 12453419, 16878130, 20452361, 20541251, 24235145, 24680668 and 5 more]; H3C12 (IntAct/BioGRID) [PMID 12453419, 16878130, 20452361, 20541251, 24235145, 24680668 and 5 more]; H3C13 (IntAct/BioGRID) [PMID 19556245, 21726816]; H3C14 (IntAct/BioGRID) [PMID 19556245, 21726816]; H3C15 (IntAct/BioGRID) [PMID 19556245, 21726816]; H3C2 (IntAct/BioGRID) [PMID 12453419, 16878130, 20452361, 20541251, 24235145, 24680668 and 5 more]; H3C3 (IntAct/BioGRID) [PMID 12453419, 16878130, 20452361, 20541251, 24235145, 24680668 and 5 more]; H3C4 (IntAct/BioGRID) [PMID 12453419, 16878130, 20452361, 20541251, 24235145, 24680668 and 5 more]; H3C6 (IntAct/BioGRID) [PMID 12453419, 16878130, 20452361, 20541251, 24235145, 24680668 and 5 more]; H3C7 (IntAct/BioGRID) [PMID 12453419, 16878130, 20452361, 20541251, 24235145, 24680668 and 5 more]; H3C8 (IntAct/BioGRID) [PMID 12453419, 16878130, 20452361, 20541251, 24235145, 24680668 and 5 more].
KMT2A interacts with H4C1 (BioGRID) [PMID 16878130, 20452361, 27248496, 30804502]; H4C11 (BioGRID) [PMID 16878130, 20452361, 27248496, 30804502]; H4C12 (BioGRID) [PMID 16878130, 20452361, 27248496, 30804502]; H4C13 (BioGRID) [PMID 16878130, 20452361, 27248496, 30804502]; H4C14 (BioGRID) [PMID 16878130, 20452361, 27248496, 30804502]; H4C15 (BioGRID) [PMID 16878130, 20452361, 27248496, 30804502]; H4C16 (BioGRID) [PMID 16878130, 20452361, 27248496, 30804502]; H4C2 (BioGRID) [PMID 16878130, 20452361, 27248496, 30804502]; H4C3 (BioGRID) [PMID 16878130, 20452361, 27248496, 30804502]; H4C4 (BioGRID) [PMID 16878130, 20452361, 27248496, 30804502]; H4C5 (BioGRID) [PMID 16878130, 20452361, 27248496, 30804502]; H4C6 (BioGRID) [PMID 16878130, 20452361, 27248496, 30804502]; H4C8 (BioGRID) [PMID 16878130, 20452361, 27248496, 30804502]; H4C9 (BioGRID) [PMID 16878130, 20452361, 27248496, 30804502]; HCFC1 (IntAct/BioGRID/HPRD) [PMID 15199122, 23870121, 24981860]; HCFC2 (IntAct/BioGRID/HPRD) [PMID 15199122, 24981860, 28514442, 33961781]; HDAC1 (BioGRID) [PMID 12453419, 12829790]; HDAC2 (BioGRID) [PMID 12453419]; HDAC7 (BIND) [PMID 15960974]; HDLBP (BioGRID) [PMID 36244648]; HECW2 (BioGRID) [PMID 24163370]; HEXIM1 (HPRD) [PMID 15199122, 15960975]; HIPK2 (BIND) [PMID 15960974]; HMGN5 (BioGRID) [PMID 35271311]; HOXA1 (BIND) [PMID 15960974].
KMT2A interacts with HOXA10 (BIND) [PMID 15960974]; HOXA11 (BIND) [PMID 15960974]; HOXA13 (BIND) [PMID 15960974]; HOXA3 (BIND) [PMID 15960974]; HOXA5 (BIND) [PMID 15960974]; HOXA6 (BIND) [PMID 15960974]; HOXA7 (BIND) [PMID 15960974]; HOXA9 (BIND) [PMID 15960974]; HOXC10 (BIND) [PMID 15960974]; HOXC8 (BIND) [PMID 15960974]; IGFBP6 (BIND) [PMID 15960974]; ING4 (IntAct/BioGRID) [PMID 26496610]; INS (BioGRID) [PMID 14607844]; IPO8 (BIND) [PMID 15960974]; IRF2 (IntAct/BioGRID) [PMID 30833792]; ITGB1 (IntAct/BioGRID) [PMID 30021884]; KANSL1 (BioGRID) [PMID 24981860]; KANSL2 (BioGRID) [PMID 24981860]; KANSL3 (BioGRID) [PMID 24981860]; KAT14 (BioGRID) [PMID 24981860]; KAT6A (BioGRID) [PMID 20581860, 23994619]; KAT8 (BIND/IntAct/BioGRID/HPRD) [PMID 15960975, 24981860]; KDM6A (DIP/BioGRID) [PMID 22722839, 24981860]; KHDRBS1 (IntAct) [PMID 26766589]; KIF11 (IntAct/BioGRID) [PMID 26496610].
KMT2A interacts with KLF12 (IntAct/BioGRID) [PMID 35140242]; KLF3 (IntAct/BioGRID) [PMID 35140242]; KMT2B (IntAct/DIP/BioGRID) [PMID 23995757, 24981860]; KMT2C (BioGRID) [PMID 24981860]; KMT2D (DIP/BioGRID) [PMID 22722839, 24981860]; KRR1 (BioGRID) [PMID 33961781]; KRT6B (BIND) [PMID 15960974]; KRT8 (BIND) [PMID 15960974]; LEO1 (IntAct/BioGRID) [PMID 20541477]; LGR4 (BioGRID) [PMID 24639526]; LRRC17 (BIND) [PMID 15960974]; LSM5 (BIND) [PMID 15960974]; LYN (BioGRID) [PMID 36736316]; MAP3K5 (BioGRID) [PMID 14607843]; MARS1 (BIND) [PMID 15960974]; MBD3 (BioGRID) [PMID 12453419]; MBIP (BioGRID) [PMID 24981860]; MCRS1 (BioGRID) [PMID 24981860]; MDFIC (BIND) [PMID 15960974]; MDH2 (BIND) [PMID 15960974]; MDM2 (BIND) [PMID 15960974]; MED19 (IntAct) [PMID 21729782]; MED26 (IntAct) [PMID 21729782]; MEN1 (IntAct/DIP/BioGRID/HPRD) [PMID 15199122, 16199523, 16239140, 16618927, 17671196, 18598942 and 7 more]; MET (BIND) [PMID 15960974].
KMT2A interacts with METAP2 (BIND) [PMID 15960974]; METTL2B (BIND) [PMID 15960974]; MLLT1 (BioGRID) [PMID 20153263]; MLLT3 (BioGRID) [PMID 20854876, 21896721]; MTM1 (BioGRID) [PMID 9537414]; MYB (BioGRID) [PMID 20093773]; MYC (IntAct/BioGRID) [PMID 21150319, 30415952, 35140242]; MYCN (BioGRID) [PMID 31856871, 35013218]; MYO1E (BioGRID) [PMID 35271311]; NAA40 (BioGRID) [PMID 33916271]; NAB2 (BIND) [PMID 15960974]; NCL (BioGRID) [PMID 22939629]; NCOA6 (BioGRID) [PMID 24981860]; NCOR2 (BIND) [PMID 15960974]; NFIX (IntAct/BioGRID) [PMID 35140242]; NFYC (IntAct/BioGRID) [PMID 35140242]; NHLH1 (IntAct/BioGRID) [PMID 35140242]; NPM1 (IntAct/BioGRID) [PMID 30021884]; NPY (BIND) [PMID 15960974]; NR2C2 (BioGRID) [PMID 30463901]; NR3C1 (IntAct) [PMID 20195357]; NTS (BIND) [PMID 15960974]; NUCKS1 (BioGRID) [PMID 35271311]; NUMA1 (BioGRID) [PMID 35271311]; NUP43 (BioGRID) [PMID 37689310].
KMT2A interacts with NUP50 (BioGRID) [PMID 34079125]; OASL (BioGRID) [PMID 33961781]; OGT (IntAct/BioGRID) [PMID 27705803]; OXT (BioGRID) [PMID 14607844]; PAF1 (IntAct/BioGRID) [PMID 20541477]; PAX5 (IntAct) [PMID 24735925]; PAXIP1 (BioGRID) [PMID 24981860]; PCLO (BIND) [PMID 15960974]; PEG10 (BIND) [PMID 15960974]; PFDN5 (BIND) [PMID 15960974]; PHF20 (BioGRID) [PMID 24981860]; PHF20L1 (BioGRID) [PMID 24981860]; PIH1D1 (IntAct/BioGRID) [PMID 26186194, 28514442, 33961781]; PKD1L1 (BIND) [PMID 15960974]; PKN1 (BioGRID) [PMID 24793694]; PLEKHA4 (BioGRID) [PMID 31091453]; PLXNB1 (HPRD) [PMID 12123608]; PML (BioGRID) [PMID 20123968]; PMS2 (BIND) [PMID 15960974]; POLR1E (BioGRID) [PMID 34079125]; POLR1G (BioGRID) [PMID 34079125]; POLR2A (BioGRID) [PMID 16199523]; POT1 (BIND) [PMID 15960974]; PPIA (BIND) [PMID 15960974]; PPIE (IntAct/BioGRID/HPRD) [PMID 11313484, 18676843, 20541251].
KMT2A interacts with PPP1R15A (BioGRID/HPRD) [PMID 10490642]; PRKN (BioGRID) [PMID 35256949]; PRKRA (BioGRID) [PMID 33961781]; PRMT1 (IntAct) [PMID 26766589]; PSIP1 (IntAct/DIP/BioGRID) [PMID 18598942, 22327296, 23508102]; PTEN (BioGRID) [PMID 31685992]; RAN (BioGRID) [PMID 12453419]; RARA (BioGRID) [PMID 30021884]; RASAL1 (BIND) [PMID 15960974]; RBBP4 (BioGRID) [PMID 12453419]; RBBP5 (BIND/IntAct/DIP/BioGRID/HPRD) [PMID 15199122, 15960975, 16878130, 16892064, 19556245, 20064463 and 17 more]; RBBP7 (BioGRID) [PMID 12453419]; RBPJ (BioGRID) [PMID 36129980]; RERE (BioGRID) [PMID 24981860]; RHOC (BioGRID) [PMID 36469134]; RNF2 (BIND/IntAct/BioGRID/HPRD) [PMID 15960975, 22094252]; RPL13 (IntAct/BioGRID) [PMID 30021884]; RPL13A (BioGRID) [PMID 33961781]; RPL3 (BioGRID) [PMID 33961781]; RPL36 (BioGRID) [PMID 33961781]; RPLP0 (BioGRID) [PMID 33961781]; RPS27A (IntAct) [PMID 31485071]; RPS9 (BioGRID) [PMID 33961781]; RUFY1 (BioGRID) [PMID 36282215]; RUNX1 (BioGRID) [PMID 22012064].
KMT2A interacts with SAP30 (BioGRID) [PMID 12453419]; SBF1 (BioGRID) [PMID 9537414]; SCIN (BIND) [PMID 15960974]; SENP3 (BioGRID) [PMID 24930734]; SERPINE1 (BIND) [PMID 15960974]; SET (BIND/BioGRID/HPRD) [PMID 9353299, 33961781]; SETD1A (BioGRID) [PMID 24981860]; SETD1B (BioGRID) [PMID 24981860]; SFN (IntAct/BioGRID) [PMID 36931259]; SFPQ (IntAct) [PMID 26766589]; SIN3A (BioGRID) [PMID 12453419, 20153263]; SIRT1 (IntAct/DIP) [PMID 25751424]; SIRT7 (BioGRID) [PMID 22586326]; SKIC8 (IntAct/BioGRID) [PMID 20541477]; SKP2 (IntAct/DIP/BioGRID) [PMID 20818375, 23868976]; SMARCA2 (BioGRID) [PMID 12453419]; SMARCB1 (BioGRID) [PMID 10490642, 12453419]; SMARCC1 (BioGRID) [PMID 12453419]; SMARCC2 (BioGRID) [PMID 12453419]; SNRNP40 (BioGRID) [PMID 37689310]; SNRPF (BIND) [PMID 15960974]; SNW1 (BioGRID) [PMID 19818711]; SOAT2 (BIND) [PMID 15960974]; SOX2 (BioGRID) [PMID 30089852]; SP1 (BIND/BioGRID) [PMID 15960974, 28094252].
KMT2A interacts with SRC (BioGRID) [PMID 36736316]; SRSF4 (BioGRID) [PMID 33961781]; SRSF5 (BioGRID) [PMID 33961781]; SRSF6 (BioGRID) [PMID 33961781]; SSRP1 (BioGRID) [PMID 35271311]; ST7 (BIND) [PMID 15960974]; STEAP2 (BIND) [PMID 15960974]; STYXL1 (BIND) [PMID 15960974]; SUPT5H (BioGRID) [PMID 29395067]; SVIL (BioGRID) [PMID 20309963]; SYMPK (BioGRID) [PMID 23994619]; TADA3 (BioGRID) [PMID 24981860]; TAF1 (BioGRID) [PMID 12453419]; TAF6 (BioGRID) [PMID 12453419, 22939629]; TAF9 (BioGRID/HPRD) [PMID 10821850, 12453419]; TASP1 (BioGRID/HPRD) [PMID 12393701, 14636557]; TBP (BioGRID) [PMID 12453419]; TBX3 (BIND) [PMID 15960974]; TBXAS1 (BIND) [PMID 15960974]; TCTE1 (IntAct) [PMID 26638075]; TEC (BioGRID) [PMID 36736316]; TERF2IP (BioGRID) [PMID 34079125]; TES (BIND) [PMID 15960974]; TIPARP (BioGRID) [PMID 35439318]; TLE3 (BioGRID) [PMID 37689310].
KMT2A interacts with TMCO1 (IntAct/BioGRID) [PMID 30021884]; TOP1 (BioGRID) [PMID 12549820, 35271311]; TOPBP1 (IntAct) [PMID 17913746]; TP53 (IntAct/BioGRID) [PMID 15960975, 23443559]; TRIM67 (BioGRID) [PMID 36215168]; TRRAP (BIND) [PMID 15960974]; UTP18 (IntAct) [PMID 15199122]; VGF (BIND) [PMID 15960974]; VIRMA (BioGRID) [PMID 29507755]; WDR5 (BIND/IntAct/DIP/BioGRID) [PMID 15199122, 15960975, 16878130, 16892064, 18840606, 19556245 and 25 more]; WDR82 (BioGRID) [PMID 24981860]; WNK1 (BIND) [PMID 15960974]; YEATS2 (BioGRID) [PMID 24981860]; YES1 (BioGRID) [PMID 36736316]; YWHAB (IntAct/BioGRID) [PMID 36931259]; YWHAE (IntAct/BioGRID) [PMID 36931259]; YWHAG (IntAct/BioGRID) [PMID 36931259]; YWHAH (IntAct/BioGRID) [PMID 36931259]; YWHAQ (IntAct/BioGRID) [PMID 36931259]; YWHAZ (BioGRID) [PMID 36931259]; YY1 (IntAct/BioGRID) [PMID 35140242]; ZMYND11 (BioGRID) [PMID 35705031]; ZNF131 (BioGRID) [PMID 26841866]; ZNF330 (BioGRID) [PMID 34079125]; ZNF608 (BioGRID) [PMID 24981860].
KMT2A interacts with ZZZ3 (BioGRID) [PMID 24981860].
KMT2A is affected by zinc(2+) (IntAct) [PMID 14681455, 23508102, 25998713, 26886794, 31804488].
KMT2A is in a complex with ASH2L (IntAct/CORUM) [PMID 14681455, 15199122, 15960975, 21106533, 22665483, 23508102 and 3 more]; C17orf49 (CORUM) [PMID 15960975]; CHD3 (CORUM) [PMID 12453419]; CHD8 (CORUM) [PMID 15960975]; CPSF2 (CORUM) [PMID 12453419]; DPY30 (IntAct/CORUM) [PMID 14681455, 21106533, 23508102, 25998713, 26886794, 31804488]; E2F6 (CORUM) [PMID 15960975]; EFTUD2 (CORUM) [PMID 12453419]; HCFC1 (IntAct/CORUM) [PMID 14681455, 15199122, 15960975, 23508102, 25998713, 26886794 and 1 more]; HCFC2 (IntAct) [PMID 14681455, 23508102, 25998713, 26886794, 31804488]; HDAC1 (CORUM) [PMID 12453419]; HDAC2 (CORUM) [PMID 12453419]; HSPA4 (CORUM) [PMID 15960975]; INO80C (CORUM) [PMID 15960975]; KANSL1 (CORUM) [PMID 15960975]; KAT8 (CORUM) [PMID 15960975]; KDM1A (CORUM) [PMID 12453419]; KMT2D (CORUM) [PMID 15960975]; LAS1L (CORUM) [PMID 15960975]; MBD3 (CORUM) [PMID 12453419]; MCRS1 (CORUM) [PMID 15960975]; MEN1 (IntAct/CORUM) [PMID 14681455, 15199122, 23508102, 25998713, 26886794, 31804488]; MGAM (CORUM) [PMID 15960975]; MTA2 (CORUM) [PMID 12453419]; OGT (CORUM) [PMID 23508102].
KMT2A is in a complex with PELP1 (CORUM) [PMID 15960975]; PHF20 (CORUM) [PMID 15960975]; PRPF31 (CORUM) [PMID 15960975]; RAN (CORUM) [PMID 12453419]; RBBP4 (CORUM) [PMID 12453419]; RBBP5 (IntAct/CORUM) [PMID 12453419, 14681455, 15199122, 15960975, 21106533, 22665483 and 4 more]; RBBP7 (CORUM) [PMID 12453419]; RNF2 (CORUM) [PMID 15960975]; RUVBL1 (CORUM) [PMID 15960975]; SAP18 (CORUM) [PMID 12453419]; SAP30 (CORUM) [PMID 12453419]; SENP3 (CORUM) [PMID 15960975]; SERPIND1 (CORUM) [PMID 15199122]; SETD1A (CORUM) [PMID 15960975]; SIN3A (CORUM) [PMID 12453419]; SMARCA2 (CORUM) [PMID 12453419]; SMARCA5 (CORUM) [PMID 12453419]; SMARCB1 (CORUM) [PMID 12453419]; SMARCC1 (CORUM) [PMID 12453419]; SMARCC2 (CORUM) [PMID 12453419]; SYMPK (CORUM) [PMID 12453419]; TAF1 (CORUM) [PMID 12453419, 15960975]; TAF12 (CORUM) [PMID 12453419]; TAF4 (CORUM) [PMID 15960975]; TAF6 (CORUM) [PMID 12453419, 15960975].
KMT2A is in a complex with TAF7 (CORUM) [PMID 15960975]; TAF9 (CORUM) [PMID 12453419, 15960975]; TBP (CORUM) [PMID 12453419]; TEX10 (CORUM) [PMID 15960975]; WDR5 (IntAct/CORUM) [PMID 12453419, 14681455, 15199122, 15960975, 21106533, 22665483 and 4 more].